# unfertilized egg

Organism: Danio rerio
Source: Alliance of Genome Resources curated wild-type expression
Aspect: zebrafish anatomy

A female gamete where meiosis has progressed to metaphase II and is able to participate in fertilization.  In zebrafish specified to be outside the body.

Genes expressed here (69):
- pycard (PYD and CARD domain containing): (Zygote:1-cell, RT-PCR) PMID:19699229
- pax2a (paired box 2a): (Zygote:1-cell, western) PMID:32981680
- vtg1 (vitellogenin 1): (Zygote:1-cell, northern) PMID:9076679; (Zygote:1-cell, mass spec) PMID:22483212
- atp6v1h (ATPase H+ transporting V1 subunit H): (Zygote:1-cell, RT-PCR) PMID:23375000
- dnd1 (DND microRNA-mediated repression inhibitor 1): (Zygote:1-cell, RT-PCR) PMID:35532311; (Zygote:1-cell, RT-PCR) PMID:16469398
- dhfr (dihydrofolate reductase): (Zygote:1-cell, western) PMID:18056255
- buc (bucky ball): (Zygote:1-cell, RT-PCR) PMID:35532311
- atp6v1e1b (ATPase H+ transporting V1 subunit E1b): (Zygote:1-cell, RT-PCR) PMID:23375000
- atp6v0ca (ATPase H+ transporting V0 subunit ca): (Zygote:1-cell, RT-PCR) PMID:23375000
- vtg7 (vitellogenin 7): (Zygote:1-cell, mass spec) PMID:22483212
- ctnnb2 (catenin, beta 2): (Zygote:1-cell, RNA in situ) PMID:32702011
- dazl (deleted in azoospermia like): (Zygote:1-cell, RT-PCR) PMID:16469398; (Zygote:1-cell, RT-PCR) PMID:35532311; 1 more
- sult3st1 (sulfotransferase family 3, cytosolic sulfotransferase 1): (Zygote:1-cell, RT-PCR) PMID:18644423
- pglyrp2 (peptidoglycan recognition protein 2): (Zygote:1-cell, western) PMID:17892854
- atp6v0d1 (ATPase H+ transporting V0 subunit d1): (Zygote:1-cell, RT-PCR) PMID:23375000
- oip5-as1 (oip5 antisense RNA 1): (Zygote:1-cell, RT-PCR) PMID:30011017
- st8sia5 (ST8 alpha-N-acetyl-neuraminide alpha-2,8-sialyltransferase 5): (Zygote:1-cell, RT-PCR) PMID:18704683
- irag2 (inositol 1,4,5-triphosphate receptor associated 2): (Zygote:1-cell, immunohistochemistry) PMID:22542100
- comta (catechol-O-methyltransferase a): (Zygote:1-cell, RT-PCR) PMID:21371608
- cd59a (CD59 molecule (CD59 blood group) a): (Zygote:1-cell, RT-PCR) PMID:23707788
- nanog (nanog homeobox): (Zygote:1-cell, RNA in situ) PMID:32702011
- nod1 (nucleotide-binding oligomerization domain containing 1): (Zygote:1-cell, RT-PCR) PMID:19699229
- wnt8a (wingless-type MMTV integration site family, member 8a): (Zygote:1-cell, RNA in situ) PMID:32702011; (Zygote:1-cell, RNA in situ) PMID:26253407
- si:ch211-127n13.3 (si:ch211-127n13.3): (Zygote:1-cell, RT-PCR) PMID:30011017
- ndr1 (nodal-related 1): (Zygote:1-cell, RT-PCR); (Zygote:1-cell, RT-PCR) PMID:17994032
- slbp2 (stem-loop binding protein 2): (Zygote:1-cell, RT-PCR) PMID:30185624; (Zygote:1-cell, western) PMID:30185624
- tle3a (TLE family member 3, transcriptional corepressor a): (Zygote:1-cell, RNA in situ) PMID:32702011
- atp6ap1b (ATPase H+ transporting accessory protein 1b): (Zygote:1-cell, RT-PCR) PMID:23375000
- bncr (bouncer): (Zygote:1-cell, western) PMID:30190407; (Zygote:1-cell, expression assay) PMID:30190407
- st8sia1 (ST8 alpha-N-acetyl-neuraminide alpha-2,8-sialyltransferase 1): (Zygote:1-cell, RT-PCR) PMID:18704683
- birc5b (baculoviral IAP repeat containing 5b): (Zygote:1-cell, immunohistochemistry) PMID:23637620
- sult3st2 (sulfotransferase family 3, cytosolic sulfotransferase 2): (Zygote:1-cell, RT-PCR) PMID:18644423
- utp3 (UTP3 small subunit processome component): (Zygote:1-cell, RNA in situ) PMID:30773582
- slbp (stem-loop histone mRNA binding protein): (Zygote:1-cell, RT-PCR) PMID:30185624
- sybu (syntabulin (syntaxin-interacting)): (Zygote:1-cell, RT-PCR) PMID:26253407; (Zygote:1-cell, RNA in situ) PMID:26253407
- h2ax (H2A.X variant histone): (Zygote:1-cell, RT-PCR) PMID:23946537
- st8sia3 (ST8 alpha-N-acetyl-neuraminide alpha-2,8-sialyltransferase 3): (Zygote:1-cell, RT-PCR) PMID:18704683
- epg5 (ectopic P-granules 5 autophagy tethering factor): (Zygote:1-cell, RNA in situ) PMID:30806141
- npm2b (nucleophosmin/nucleoplasmin, 2b): (Zygote:1-cell, RT-PCR) PMID:30419815
- st8sia6 (ST8 alpha-N-acetyl-neuraminide alpha-2,8-sialyltransferase 6): (Zygote:1-cell, RT-PCR) PMID:18704683
- tle3b (TLE family member 3, transcriptional corepressor b): (Zygote:1-cell, RNA in situ) PMID:32702011
- lpp (LIM domain containing preferred translocation partner in lipoma): (Zygote:1-cell, RT-PCR) PMID:18582857
- si:dkey-151m15.8: (Zygote:1-cell, RT-PCR) PMID:30011017
- si:dkey-8o15.3: (Zygote:1-cell, RT-PCR) PMID:30011017
- cpsf4 (cleavage and polyadenylation specific factor 4): (Zygote:1-cell, northern) PMID:8893009
- alg13 (ALG13 UDP-N-acetylglucosaminyltransferase subunit): (Zygote:1-cell, immunohistochemistry) PMID:21842534
- sult3st3 (sulfotransferase family 3, cytosolic sulfotransferase 3): (Zygote:1-cell, RT-PCR) PMID:19995333
- brd2a (bromodomain containing 2a): (Zygote:1-cell, western) PMID:28549975
- nanos3 (nanos homolog 3): (Zygote:1-cell, RT-PCR) PMID:16469398; (Zygote:1-cell, RT-PCR) PMID:35532311
- rplp1 (ribosomal protein lateral stalk subunit P1): (Zygote:1-cell, mass spec) PMID:22483212
- pou5f3 (POU domain, class 5, transcription factor 3): (Zygote:1-cell, RNA in situ) PMID:10727871
- ctnnb1 (catenin beta 1): (Zygote:1-cell, RNA in situ) PMID:10727871
- piwil1 (piwi-like RNA-mediated gene silencing 1): (Zygote:1-cell, RT-PCR) PMID:16469398
- card9 (caspase recruitment domain family, member 9): (Zygote:1-cell, RT-PCR) PMID:19699229
- grip2a (glutamate receptor interacting protein 2a): (Zygote:1-cell, RNA in situ) PMID:26253407
- tle2a (TLE family member 2, transcriptional corepressor a): (Zygote:1-cell, RNA in situ) PMID:32702011
- npm2a (nucleophosmin/nucleoplasmin, 2a): (Zygote:1-cell, RT-PCR) PMID:30419815
- ddx4 (DEAD-box helicase 4): (Zygote:1-cell, RT-PCR) PMID:35532311; (Zygote:1-cell, RT-PCR) PMID:16469398; 1 more
- ctsd (cathepsin D): (Zygote:1-cell, RT-PCR) PMID:21747967
- sass6 (SAS-6 centriolar assembly protein): (Zygote:1-cell, RT-PCR) PMID:17950723
- vtg6 (vitellogenin 6): (Zygote:1-cell, mass spec) PMID:22483212
- ripk2 (receptor-interacting serine-threonine kinase 2): (Zygote:1-cell, RT-PCR) PMID:19699229
- st8sia4 (ST8 alpha-N-acetyl-neuraminide alpha-2,8-sialyltransferase 4): (Zygote:1-cell, RT-PCR) PMID:18704683
- h2af1al (H2A histone family member 1a like): (Zygote:1-cell, western) PMID:23946537; (Zygote:1-cell, RT-PCR) PMID:23946537
- st8sia2 (ST8 alpha-N-acetyl-neuraminide alpha-2,8-sialyltransferase 2): (Zygote:1-cell, RT-PCR) PMID:18704683
- card11 (caspase recruitment domain family, member 11): (Zygote:1-cell, RT-PCR) PMID:19699229
- nod2 (nucleotide-binding oligomerization domain containing 2): (Zygote:1-cell, RT-PCR) PMID:19699229
- ccnb1 (cyclin B1): (Zygote:1-cell, RNA in situ) PMID:10727871
- mphosph10 (M-phase phosphoprotein 10 (U3 small nucleolar ribonucleoprotein)): (Zygote:1-cell, RNA in situ) PMID:30773582

Identifier: ZFA:0001570
Synonyms: activated oocyte; egg
Parent terms: is a anatomical entity; is a cell
